# TG(15:0/16:0/20:5(5Z,8Z,11Z,14Z,17Z))

Organism: Homo sapiens
Source: Harmonizome dataset HMDB Metabolites of Enzymes
Set type: metabolite
Association: protein-metabolite associations by manual literature curation
Measurement: association by literature curation

Genes (34):
- APOA1 (apolipoprotein A1)
- APOA4 (apolipoprotein A4)
- APOA5 (apolipoprotein A5)
- APOB (apolipoprotein B)
- APOC3 (apolipoprotein C3)
- APOE (apolipoprotein E)
- CD36 (CD36 molecule (CD36 blood group))
- CEL (carboxyl ester lipase)
- CES1 (carboxylesterase 1)
- CETP (cholesteryl ester transfer protein)
- CPT1A (carnitine palmitoyltransferase 1A)
- CPT1B (carnitine palmitoyltransferase 1B)
- CPT2 (carnitine palmitoyltransferase 2)
- DGAT1 (diacylglycerol O-acyltransferase 1)
- DGAT2 (diacylglycerol O-acyltransferase 2)
- LIPA (lipase A, lysosomal acid type)
- LIPC (lipase C, hepatic type)
- LIPE (lipase E, hormone sensitive type)
- LIPF (lipase F, gastric type)
- LIPG (lipase G, endothelial type)
- LPL (lipoprotein lipase)
- MGLL (monoglyceride lipase)
- MOGAT1 (monoacylglycerol O-acyltransferase 1)
- MOGAT2 (monoacylglycerol O-acyltransferase 2)
- MOGAT3 (monoacylglycerol O-acyltransferase 3)
- MTTP (microsomal triglyceride transfer protein)
- P4HB (prolyl 4-hydroxylase subunit beta)
- PLB1 (phospholipase B1)
- PNLIP (pancreatic lipase)
- PNLIPRP1 (pancreatic lipase related protein 1)
- PNLIPRP2 (pancreatic lipase related protein 2 (gene/pseudogene))
- PNPLA3 (patatin like domain 3, 1-acylglycerol-3-phosphate O-acyltransferase)
- PNPLA4 (patatin like domain 4, phospholipase and triacylglycerol lipase)
- SLC27A1 (solute carrier family 27 member 1)

Link: http://www.hmdb.ca/metabolites/HMDB43043
